# negative regulation of embryonic development (GO:0045992)

Organism: Homo sapiens
Source: miEAA, GO Annotations indirect mature

microRNAs (11):
- hsa-miR-889-5p
- hsa-miR-2113
- hsa-miR-192-3p
- hsa-miR-4687-3p
- hsa-miR-758-3p
- hsa-miR-627-3p
- hsa-miR-335-5p
- hsa-miR-5010-3p
- hsa-miR-26b-5p
- hsa-miR-7974
- hsa-miR-129-5p
